Organism: Homo sapiens
Source: Harmonizome dataset GO Biological Process Annotations
Set type: biological process
Association: gene-biological process associations from curated gene annotations
Measurement: association by literature curation

Genes (25):
AAK1 ASCL1 DLL1 EYA1 FGF10 GSX2 HES1 HES5 ITGB1BP1 JAG1 KIT LFNG MESP1 MFNG NOD2 PDCD10 RFNG RMP64 SLC35H1 SOX2 STAT3 TP63 TSPAN14 TSPAN5 WNT1

Gene set: positive regulation of notch signaling pathway
Any process that activates or increases the frequency, rate or extent of the Notch signaling pathway. (Gene Ontology, GO_0045747)
Link: http://amigo.geneontology.org/amigo/term/GO:0045747
